# long-chain fatty acid biosynthetic process

Organism: Homo sapiens
Source: miEAA, miRPathDB GO Biological process mature

microRNAs (2):
hsa-miR-199a-3p, hsa-miR-429
